negative regulation of autophagosome assembly
Homo sapiens, Harmonizome dataset GO Biological Process Annotations 2023

Any process that stops, prevents or reduces the frequency, rate or extent of autophagic vacuole assembly. (Gene Ontology, GO_1902902)

Link: http://amigo.geneontology.org/amigo/term/GO_1902902
Set type: biological process
Association: gene-biological process associations from curated gene annotations
Measurement: association by literature curation

Genes (11):
- FEZ1 (fasciculation and elongation protein zeta 1)
- FEZ2 (fasciculation and elongation protein zeta 2)
- LRRK2 (leucine rich repeat kinase 2)
- MTM1 (myotubularin 1)
- NUPR1 (nuclear protein 1, transcriptional regulator)
- PHF23 (PHD finger protein 23)
- PINK1 (PTEN induced kinase 1)
- SCFD1 (sec1 family domain containing 1)
- SEC22B (SEC22 homolog B, vesicle trafficking protein)
- SMCR8 (SMCR8-C9orf72 complex subunit)
- TMEM39A (transmembrane protein 39A)
